ZNF239 (zinc finger protein 239)
Homo sapiens, ChEA3 tissue library, lymphatic

Content: genes co-expressed with the factor in samples of this tissue

Co-expressed genes (300):
GLYATL2, ZFP37, KCNQ4, MAP7D1, TMEM255A, IFT27, SEPTIN3, PPP1R3F, RP11-296A16.1, PGC, TOM1L1, PFN4, MCF2, EBF4, SYN1, ASIP, MFGE8, UBE2M, C11orf52, ZNF833P, ARPC4-TTLL3, PABPN1L, KIF7, NEK11, DEFB124,
TH, RASGEF1C, EPO, S100A6, RNF130, RP11-497J7.2, SPMIP6, IGHV5-51, AMPD1, INMT-MINDY4, HFM1, RP11-146E13.5, MYL2, CD81, PTPRN, RP11-730G20.2, RP5-874C20.8, FRMPD4, MPP2, LRRC23, DNAAF11, MKX, AC007192.4, C3, DCLK2,
SLN, IGLV8-61, FUBP3, SLC4A3, FGF16, LA16C-60H5.7, TRAV16, TMEM59, RPS16, ZNF34, RPL28, VASP, RP11-578F21.6, FAIM2, FXR2, KCNK2, ACTR5, AIMP1, NMB, EBF3, AQP11, SGSM3, CCDC154, S100A9, IRX6,
PRDX5, PARP6, CARMIL3, TRIM9, EFHB, GAL3ST1, OSMR, ARHGAP44, PTOV1, PTPRA, WASHC3, MED24, CFAP46, TM9SF3, RARRES2, INTS8, ZNF653, MYBPC2, TEX264, RRBP1, LYG1, KLHL13, STX4, PSD, LRRC24,
TRIM63, TREM2, SPAG4, C7, CLASRP, TNNI1, EIF4G1, RNF25, AUP1, IL20RA, ADGRB3, ATP5MF-PTCD1, ZNF202, RP11-343C2.11, GEM, OVGP1, TJAP1, UNC45B, TMIGD3, BEGAIN, PRMT1, ZDHHC7, XPNPEP2, METTL9, ATRIP,
KDM1B, HCN2, PRPH, FCN3, PLCG1, GET3, PPIB, TBC1D9B, TRAV8-2, CTD-2369P2.10, ANKZF1, ANXA11, PCYT1B, GRIP1, SERPINF1, LRRC56, MAP1LC3C, GFAP, ZNF572, SPATA18, COPS2, HNRNPUL2-BSCL2, PMF1-BGLAP, B4GALNT4, PMM1,
EIF1, PRR15L, GRIK5, ADCK2, AC002985.3, BAG3, CCDC124, YRDC, TDRD3, BSPRY, MYF6, BEX1, TDRD7, TCEAL9, FKBP7, MAPRE3, CORO2B, MEIS3, CCDC136, SH3GL1P3, MIR1199, LDB1, RANGAP1, ILKAP, VANGL2,
TRDN, FXYD6-FXYD2, CABYR, TRIM28, KRABD3, PRCC, IPO13, DAZAP1, RP3-369A17.6, CACNB3, ZNF135, RNF167, TNNT2, LGALS12, ACTN2, SLC29A2, DDX24, KLHL30, HS3ST2, MTIF3, ASB9, ATN1, MAPKAPK2, PRIMPOL, PPFIBP2,
CECR2, SUGP1, THPO, SMYD5, PHEX, RNF112, CNGB1, SFTPA1, AMPH, E2F5, HMGN5, ZNF18, LXN, NAE1, FBH1, FRRS1, LMTK3, CCDC61, TFPT, RAB2A, GSTP1, ZNF517, PCSK4, OPTN, TFAP2E,
EIF2D, TOP6BL, STMN2, NFRKB, THOP1, INTS14, RALBP1, NTHL1, PTHLH, CAST, MIOS, TSLIG2, PNPLA4, PIWIL4, SYT4, ZBTB17, NCAPH2, HDDC2, ZCWPW1, MARK4, THYN1, CHD4, PACSIN3, RP5-831C21.1, HPGDS,
DRC10, ZNF251, DERL3, GPX4, STK36, PSAP, ATP6V0C, PTPN23, TBC1D10B, RIMS4, P3H3, INO80B, PALM2AKAP2, NRAP, GOLGA5, ZSCAN20, NPM2, NHEJ1, BCCIP, BCRP4, CEP164, DBH, CAND2, TLE5, LACTB2,
COX7A2, SPAG7, CHURC1-FNTB, XAB2, MACO1, MRPL47, PTS, NMNAT3, GRIN2C, CAPRIN2, POLR3D, INTS10, PODXL2, SLC35D2, PAN2, MMP17, ATOX1, SPA17, DERL1, TNNT1, PRDM8, MYOZ1, NAP1L1, CRELD2, CTNNAL1
